olfactory receptor binding
Sus scrofa, Gene Ontology annotations

Binding to an olfactory receptor.

Identifier: GO:0031849
Parent terms: is a G protein-coupled receptor binding
Aspect: molecular function
Evidence codes: IBA biological aspect of ancestor; IEA electronic annotation

Genes annotated directly (2):
- RTP1 (receptor transporter protein 1): enables, IBA; IEA
- RTP2 (receptor transporter protein 2): enables, IBA; IEA

Genes annotated directly: enables, IBA (4):
REEP1 RTP3 RTP4 RTP5
